Organism: Homo sapiens
Source: GenCC gene-disease validity submissions

Genes (1):
- ATG7 (autophagy related 7): limited (autosomal recessive, Ambry Genetics); strong (autosomal recessive, ClinGen) PMID:11096062 PMID:16625205; strong (autosomal recessive, Labcorp Genetics (formerly Invitae)) PMID:34161705; strong (autosomal recessive, G2P) PMID:34161705; 1 more

Disease: spinocerebellar ataxia, autosomal recessive 31
Identifier: MONDO:0030323
